Organism: Sus scrofa
Source: TISSUES (Jensen lab), knowledge channel; confidence from 1 to 5
Aspect: BrendaTissueOBO

Genes annotated directly: confidence 4, UniProtKB-RC (7):
OPRM1 PDXK DLST OPRL1 HTR1D HTR1B OPRD1

Term: cerebral cortex
The surface layer of gray matter of the cerebrum that functions chiefly in coordination of sensory and motor information.
Identifier: BTO:0000233
Parent terms: part of cerebral hemisphere
